Phenotype: osteoclast differentiation
Species: Danio rerio
Database: ZFIN single-gene phenotypes, by affected structure or process
Description: The process in which a relatively unspecialized monocyte acquires the specialized features of an osteoclast. An osteoclast is a specialized phagocytic cell associated with the absorption and removal of the mineralized matrix of bone tissue.
Identifier: GO:0030316
Synonyms: osteoclast cell differentiation
Parent terms: is a myeloid leukocyte differentiation
Aspect: biological process

Genes whose perturbation gives this phenotype (2):
- ptch2 (patched 2): (premature) ptch2<hu1602/hu1602> ZDB-PUB-091120-45
- ihha (Indian hedgehog signaling molecule a): (delayed) ihha<hu2131/hu2131> ZDB-PUB-091120-45
